microRNA set: Atrial Fibrillation
Species: Homo sapiens
Database: miEAA, HMDD precursor

microRNAs (63):
hsa-mir-106a hsa-mir-106b hsa-mir-10a hsa-mir-10b hsa-mir-122 hsa-mir-126 hsa-mir-1266 hsa-mir-133a-1 hsa-mir-133a-2 hsa-mir-133b hsa-mir-142 hsa-mir-144 hsa-mir-146a hsa-mir-146b hsa-mir-150 hsa-mir-155 hsa-mir-15b hsa-mir-17 hsa-mir-183 hsa-mir-18a hsa-mir-192 hsa-mir-193a hsa-mir-193b hsa-mir-196a-2 hsa-mir-199b
hsa-mir-19a hsa-mir-19b-1 hsa-mir-19b-2 hsa-mir-208a hsa-mir-208b hsa-mir-20a hsa-mir-21 hsa-mir-215 hsa-mir-223 hsa-mir-23a hsa-mir-25 hsa-mir-26b hsa-mir-27b hsa-mir-29a hsa-mir-30a hsa-mir-30b hsa-mir-30c-1 hsa-mir-30c-2 hsa-mir-30d hsa-mir-3149 hsa-mir-3171 hsa-mir-328 hsa-mir-3613 hsa-mir-363 hsa-mir-377
hsa-mir-4279 hsa-mir-451a hsa-mir-466 hsa-mir-4666a hsa-mir-483 hsa-mir-486-1 hsa-mir-499a hsa-mir-519b hsa-mir-574 hsa-mir-590 hsa-mir-892a hsa-mir-92a-1 hsa-mir-93
